Phenotype: abnormal inner hair cell kinocilium location or orientation
Species: Mus musculus
Database: Mouse Genome Informatics, Mammalian Phenotype annotations of single-gene genotypes
Description: inner hair cell kinocilia are displaced from the normal position and/or do not orient in a typical pattern
Identifier: MP:0030962
Synonyms: abnormal IHC kinocilium location or orientation; mispositioned IHC kinocilia; mispositioned inner hair cell kinocilia
Parent terms: is a abnormal inner hair cell kinocilium morphology

Genes whose perturbation gives this phenotype (2):
- Pcdh15 (protocadherin 15): Pcdh15<roda>/Pcdh15<roda> PMID:24044941; Pcdh15<tm2.1Mll>/Pcdh15<tm2.1Mll> PMID:21427143
- Mkks (McKusick-Kaufman syndrome): Mkks<Gt(OST367255)Lex>/Mkks<Gt(OST367255)Lex> PMID:16170314
